# Borjeson-Forssman-Lehmann syndrome

Organism: Homo sapiens
Source: Enrichr library Rare Diseases GeneRIF Gene Lists
Set type: genes associated with a disease
Resource: https://www.ncbi.nlm.nih.gov/gene/about-generif

Genes (14):
- ARID1A (AT-rich interaction domain 1A)
- ARID1B (AT-rich interaction domain 1B)
- HESX1 (HESX homeobox 1)
- LHX3 (LIM homeobox 3)
- LHX4 (LIM homeobox 4)
- PHF6 (PHD finger protein 6)
- POU1F1 (POU class 1 homeobox 1)
- PROP1 (PROP paired-like homeobox 1)
- RBBP4 (RB binding protein 4, chromatin remodeling factor)
- SMARCA2 (SWI/SNF related BAF chromatin remodeling complex subunit ATPase 2)
- SMARCA4 (SWI/SNF related BAF chromatin remodeling complex subunit ATPase 4)
- SMARCB1 (SWI/SNF related BAF chromatin remodeling complex subunit B1)
- SMARCE1 (SWI/SNF related BAF chromatin remodeling complex subunit E1)
- SOX3 (SRY-box transcription factor 3)
